Organism: Homo sapiens
Source: miEAA, miRTarBase mature

microRNAs (2):
- hsa-miR-124-3p
- hsa-miR-7-5p

microRNA set: FNDC4
